Organism: Homo sapiens
Source: CellMarker 2.0
Tissue: Lymph node
Condition: Hodgkin Lymphoma

Marker genes (5):
- CD79A (CD79a molecule): review (PMID 32703953)
- CD79B (CD79b molecule): review (PMID 32703953)
- CD22 (CD22 molecule): review (PMID 32703953)
- CD19 (CD19 molecule): experiment (PMID 31857391); review (PMID 32703953)
- MS4A1 (membrane spanning 4-domains A1): reported as CD20; experiment (PMID 32381573); review (PMID 32703953)

Cell type: B cell, Lymph node, Hodgkin Lymphoma
Cell Ontology: CL:0000236
Papers: Whole-slide image analysis of the tumor microenvironment identifies low B-cell content as a predictor of adverse outcome in patients with advanced-stage classical Hodgkin lymphoma treated with BEACOPP. Haematologica 2020 (PMID 32381573) | Hodgkin lymphoma. Nature reviews. Disease primers 2020 (PMID 32703953) | Single-Cell Transcriptome Analysis Reveals Disease-Defining T-cell Subsets in the Tumor Microenvironment of Classic Hodgkin Lymphoma. Cancer discovery 2019 (PMID 31857391)
